Gene set: AD genes NHGRI-EBI GWAS Catalog
Species: Homo sapiens
Database: Enrichr library Enrichr Users Contributed Lists 2020
Set type: gene lists contributed by users
Resource: https://maayanlab.cloud/Enrichr

Genes (233):
ABCA1, ACE, ACSL6, ADAR, ADCY8, AFF1, ALDH4A1, ALPK3, ANKRD55, ANO4, AP2A2, APOC1, ARHGAP20, ARID1B, ATXN7L1, BCAS3, BCHE, BIN1, BIRC3, BMPER, BZW2, CACNA1G, CADM2, CAMK4, CASS4,
CCDC134, CCDC50, CCDC85C, CCR2, CCR3, CCR5, CCRL2, CD2AP, CD33, CDC42EP3, CDC42SE2, CDON, CDR2L, CELF1, CETN4P, CHD6, CLDN18, CLMN, CLU, CNTNAP2, COL18A1, CPS1, CR1, CR1L, CRADD,
CRHR1, CSMD1, CTNNA2, CYB561, CYCS, DAPL1, DCHS2, DCUN1D5, DIP2C, DISC1, DMXL1, ECHDC3, EDIL3, EDNRB, EFNA5, EFR3A, ELMO1, EPC2, EPHA1, EPHA4, EXOC4, F5, FAM20C, FANCD2, FANCD2OS,
FARP1, FBXO40, FERMT2, FMN2, FNIP1, FRMD4A, GAB2, GAB4, GABRG3, GCFC2, GLIS3, GPC6, GRIN2B, HBEGF, HECW1, HLA-DRB1, HLA-DRB3, HLA-DRB4, HLA-DRB5, HRK, HS3ST1, IL19, IL21, IL6R, IMMP2L,
INPP5D, IRF6, ITGA1, ITGA6, KANSL1, KCNN3, KCNV2, KCTD8, LEMD2, LIMS2, LINC02210-CRHR1, LIPC, LTF, LUZP2, MACROD2, MAN2A1, MAPT, MEF2C, MEGF10, METTL8, MGMT, MKI67, MMP12, MMP13, MMP3,
MOBP, MPP7, MPZL1, MRPL10, MS4A3, MS4A4A, MS4A4E, MS4A6A, MS4A6E, MSRA, MTHFD1L, MYO16, NARS2, NCKAP5, NCS1, NDUFAF6, NFIB, NKAIN2, NME8, NPVF, NUAK1, NXPH1, OFCC1, OSBPL7, PAK2,
PARVB, PAX2, PCDH11X, PCDH11Y, PCSK5, PDE1A, PDE7B, PDS5B, PEX6, PFDN1, PICALM, PIK3R1, PKNOX2, PLEKHG1, POLN, POU4F1, PPP1R3B, PRRC2C, PSMA1, PTK2B, RAPGEF6, RELN, RFC3, RIMBP2, RIN3,
RNFT2, RORA, RRAS2, SAP30L, SASH1, SCIMP, SDR9C7, SELP, SERINC5, SH2D4B, SHE, SIGLEC6, SLC1A7, SLC24A4, SLC28A1, SLC2A9, SLC44A5, SLC4A1AP, SLC4A8, SLC9A9, SORD, SORL1, SOX14, SP6, SPON1,
SPPL2A, SQSTM1, ST18, STK11, STK24, STK32B, SUCLG2, TGM6, THSD7A, TLE1, TMEM106B, TOMM40, TP63, TREM2, TREML2, TRIP4, TSPAN13, TTC27, TTLL7, TUSC1, UBE2D1, UBE2Q1, USP6NL, VAT1L, VLDLR,
VSNL1, WNT3, YAP1, ZCWPW1, ZNF12, ZNF292, ZNF592, ZPBP
